Organism: Homo sapiens
Source: GTRD 20.06 (part 2 of 2)
Method: at least one ChIP-seq meta-cluster of the factor in the promoter, -1000 to +100 bp from the transcription start site

Bound genes, continued:
PLAU ENSG00000259579 RPPH1 PTCD1 AC092720.1 NARF-AS2 FER1L6-AS1 WHR1 MSH5-SAPCD1 AC010504.1 NR2F1 LOC101927839 LINC02174 RPL10AP2 UPB1 SULT6B1 ZNF695 APBA1 MTFP1 ENSG00000249661 RNU6ATAC32P MED15 ITGAV IFIT3 NEU1
KMT2C PRPF31 INTS15 GFY SSPN-AS1 NLRP3 VPS9D1 CALCOCO2 NDUFA12 RASD2 TTC9B CCDC88C-DT NUTM1 PHYHD1 FHL3 ENSG00000258384 ENSG00000255439 ENSG00000255198 CD53 RDH11 GTPBP3 ZNF443 CELF1 FZD8 AC034206.1
CCR7 SMAD3 NUDT7 AP002856.3 ENSG00000280987 GREM1 HDAC5 AMANZI OR10H4 H4C16 ENSG00000229989 FOXP4 ETV5 AC008875.1 KPNA3 HILPDA-AS1 ZNF44 USP40 NAT10 SEH1L ABHD5 ARHGAP21 ATP5MC1 ADAM28 SEPTIN2
AC104463.1 APOC2 HDAC11 LINC01431 RPP38 EVI2A USP15 POFUT2 USP44 ATP6V1G2-DDX39B MMS22L ENSG00000263063 IFI27 RAB10 AC083900.1 MKLN1 AC116021.1 BANF1 WASH6P POMT2 LOC127814295 NAV3 CLDN6 DLGAP4-AS1 COX6CP15
ENSG00000237868 MAP3K9 ERG DNAAF11 SLC15A4 ENSG00000241411 PDE8A TMC4 PIGC LINC01549 LINC02985 WDR90 XYLT1 CEP43 ENSG00000242147 CCDC158 ZNF770 TJP2 ENSG00000258186 ENSG00000230630 ADAMTSL4 GLI3 NPAS2 TRAF3IP2 SEPTIN9
NDST2 KDM5A ARHGAP29 UFD1 RBPJ GPR176-DT BRD9 TRBJ2-5 HMGCR GUCY1B1 MSH5 SURF1 RPS10-NUDT3 TBC1D12 LINC00680 GARNL3 ENSG00000255471 ZNF486 PIGX PIM3 IARS1 THEMIS2 SRRM3 MRPS23 PDE7B-AS1
SPTLC2 VASP FNDC3B RHOA SGSM2 BACH2 ENSG00000269139 KLKP1 ROPN1L SEZ6 UBR4 IQSEC1 GATD1-DT RNF187 THAP4 LINC00426 RPS26 PHF19 ADGRL1 CDR2 CREM HAGHL SEPTIN10 HSP90AB1 SCYL2P1
LRCH4 ZGRF1 UQCRH CHRDL2 KCNB2 PRCC MIR4727 EBF3 RNU6-832P AC019270.1 AC100871.2 AGPAT1 THEM4 LINC02303 AL592295.4 PCSK1 PPP2R5B RN7SL698P GPT2 LCORL AL596094.1 ARFGAP3 ENSG00000232054 ENSG00000230310 ZNF226
AC092354.2 ENSG00000282897 CORO2B GS1-24F4.2 NLRP12 ENSG00000259316 KLF3 STEAP2 MEIS2 EMSY PRR3 AC092634.4 ENSG00000237193 CDC45 DUSP2 RASAL2 NME3 TAGAP CTTN ARL8B MMP9 VCPIP1 H2BC13 C8orf34 ENSG00000260170
ADAMTSL4-AS2 TRAPPC9 SECISBP2 CBX3 SNRNP35 ZNF566 SLC5A4 SMIM19 USP25 NEMP1 SLC4A8 ZNF689 ZNF16 HNRNPA2B1 ENSG00000257135 PGAM5 NOL4L EPHA4 NRL SLC30A5 FERRY3 EIF2B3 SSBP1 BCAS2 AL117190.2
ENSG00000280186 ANKRD40 SLC35D3 WDR86 CAMLG LRRC20 ISOC2 AC135178.4 ZXDC AC008406.3 GTPBP6 UTS2B MIR99AHG EEF1B2 PLCXD2 TSC22D3 CORO1A AC010536.3 LMF2 LENG8 AC000035.1 ENSG00000231544 ENSG00000224671 ZNF652-AS1 PPFIA4
SMC1A COTL1 C1orf226 PITX1 ITGA5 ATG16L1 OSMR PRUNE2 WWP1 FNBP4 COG3 IQGAP2 SLC2A4RG DDX46 C17orf107 SOAT2 EXD3 C15orf61 ENSG00000232504 CRK AC007731.3 UBXN4 SHFL CCDC137 HDGFL2
LINC01711 GOT1 RN7SKP276 COMMD6 CHD2 ENSG00000270024 TBC1D10B LOC124900263 MAD2L2 ENSG00000259632 GINS2 SOD2 AC008567.2 AP3B1 PTK2B ENSG00000267764 ZBTB35 PRDM4 TENM2 STX6 MRPS27 PCNX4 ENSG00000260608 SAXO3 PPP1R16B
LOC100421259 MORN4 DLG2 H4C3 BBOF1 ZW10 NDRG1 FOXL2NB ENSG00000237945 GLTC1 UQCRC2 ENSG00000270344 PTPA ZNF335 MIR3198-1 EXTL3-AS1 INO80B-WBP1 ENSG00000197912 TSLIG1 ENSG00000228481 DNAJB12 LINC01276 ENSG00000228543 TMCO6 TTC39A
RPS5 XTBD1 AC008734.1 RBM25 GPATCH2 SMARCD2 TET2 PAFAH1B2P2 TLE6 ENSG00000213904 CTDNEP1 ZNF564 PMEPA1 MISP3 PEX6 ENSG00000264920 KCNG3 SYT17 FYN RN7SL615P NIPAL2 FEM1B DOCK10 UBE2R2 KRT10-AS1
NMNAT2 LOC124902453 CCDC107 SLC7A11 MYL12A ATP2B3 CDK4 MOSPD3 JAML AC096992.2 CMKLR2 SF1 OAS1 PIGG ZSWIM9 LOC100128079 PKM KIAA0232 SGCE DDX39A NUMBL ENSG00000231471 ERBB2 ADHFE1 ENSG00000254670
UBB LINC00620 SLC25A51 GRIK1-AS3 NPHP4 UBQLN1 ZNF506 LUCAT1 TDRKH CAGE1 NDUFA9 WDR4 ATP5F1A FKBP14 PALM2AKAP2 ENSG00000213184 AJM1 SUCLG1 ERBB4 TCF25 ENSG00000249096 TFAP4 KIF3C AC004156.1 OSBPL10
RPSAP74 MAP1LC3A ERAP1 KCNK3 PATL1 EXOC4 RNA5SP152 CDCA3 ENSG00000280129 UGT3A2 ZNF442 ABCA11P SMPD3 AC104823.1 SRBD1 ATXN7L1 GBX2 ENSG00000186301 DUSP28 TAPT1 ENSG00000226905 ZNF563 ENSG00000279591 NSUN2 UBFD1
ARF6 GTF2E1 TMEM70 SHBG SFT2D2 LINC03057 MRPL21 HCG20 TBX18 LINC00240 PAX5 RPL7P60 TTC31 AC091564.6 MT-TP SLC35A4 RN7SL521P ENSG00000277468 ZNF862 OTULIN-DT INSIG1 SLC7A6OS SLAMF1 CAPRIN1 AFAP1
SLC22A23 ZNF69 SLC1A3-AS1 FMC1 STARD10 ANKRD12 BIRC5 ENSG00000260526 BHLHE40-AS1 ENSG00000206120 ST18 MAP3K3 HDLBP TTC34 NPR1 ZCCHC2 PGM1 ATP6V0D1-DT ABCA3 CWC27 ZNF84-DT NFE2L1-DT ENSG00000267140 ENSG00000277460 GRWD1
FTO SLC39A7 ABCC8 TIMM9 TRAJ23 H2AC6 ZC3H12D KCNAB1 ENSG00000234703 COL18A1 CCDC167 RHOH MTCO3P47 KMT5C GON7 ENSG00000259522 TRAJ17 PITRM1 SH3PXD2A-AS1 ENSG00000266950 WDR81 LURAP1L-AS1 SLEAR MUTYH SNIP1
AL121985.1 SMIM20 NSUN7 THAP9-AS1 ENSG00000203497 THEM6 ZMYND19 AC007405.3 ASAH2B FAM184A PDK2 ENSG00000269547 TNFRSF12A ATP5MJ AC008080.3 PAM ENSG00000229345 ANKRD54 ZNF789 ENSG00000229140 HAPSTR2 TTF2 SNX1 ARID2 PARP2
OR1F2P DCAF11 ARMC5 HTRA2 ENSG00000267713 SYT5 ISY1-RAB43 LAMC3 SAP30BP ENSG00000268889 AP001437.1 AC009075.1 RAB6B MIR100HG OTULIN ZNF688 AC110769.1 PSMA3 AC010634.1 ERCC1 MICAL2 LINC00667 MRPS7P1 TNIK WSB2
ANKRD26 ENSG00000243044 WNK3 CDIN1 BCLAF1 EFCAB5 AC064801.1 ENSG00000281808 ARL2 CIRSR STEAP2-AS1 HECTD4 RFX8 AKAP11 AC025437.3 LINC00690 ADARB2 TMEM63A ELL MIR595 ENSG00000256681 RUBCN SEC31A YIPF2 MRPS6
LAMTOR1 CCDC88C EIF1P5 SKA2 ENSG00000152926 RNF139 ZNF7 LSM6 CD72 OGFRL1 ZCCHC7 PPT1 PRCD ENSG00000237784 CFAP221 ENSG00000264031 SMIM12 RFXANK OGT RNU2-6P ISG15 RASA1 SPART-AS1 SNX29 PHLDB2
ADNP RALGDS GLDC ENSG00000260498 NKIRAS1 ENSG00000271361 MLC1 MIR2113HG ITGB5 AC090506.1 LOC105372430 FGF18 ENSG00000267334 CHPT1 ANKRD11 TTC1 SPATS1 NDUFV1 UBE2Q2 UBE2D2 KMT2A ENSG00000225979 TTC3 GSDME MAGEC3
PRMT2IP METTL26 NTAN1 STAT3 SEL1L3 ZNF221 PIK3CG ENSG00000253120 POLR3H LOC101927259 SNAPC4 TWSG1 CDC40 IFITM10 COX6C EIF3M PFKM GBP3 OR2Z1 CAP1P2 SEC23IP SFT2D1 SLC60A2-DT RPL35A CSPP1
TRIR LOC124903387 MT-ND6 DLGAP5 PALLD RPL9P24 ENSG00000262583 MRPL42 MEF2C-AS1 GNB1-DT SUN2 RAB11FIP1 NFIC ENSG00000259827 INTS12 KDM6B SPIN2A LINC03146 CD96 IMPACT KMT5A DAGLB SMG1P1 RASGRP3 TRIP12
VEZT TIAF1 LUZP1 NUP93 RN7SL68P TIAL1 CTR9 RARA SLC7A5 NR2E1 SFTA1P KIAA1671 ENSG00000213204 ENSG00000256028 AP2A1 ENSG00000227706 TBC1D31 LUC7L3 PLEK SF3A3 ARHGAP4 LINC01739 PAIP2B ENSG00000203709 THUMPD3-AS1
LACTB2 ENSG00000254887 CLPB ENSG00000227036 KCNS1 MIS12 ENSG00000233529 FMO4 FADS1 LINC02901 SMAD6 PKN2 ENSG00000230021 DNAJC11 CUL5 NUF2 SDC4 STK11IP MPO SLC39A13 PDE4C GPBP1 LINC01108 BHLHE40 MMEL1
EPHA3 SPAG9 HES4 ALDH3A2 KLHL6 EPB41L3 ENSG00000256566 VDAC2 MAP1LC3B2 LYRM9 TCP11 BRDT BAZ1B VSNL1 RNFT1-DT AL590705.1 ENSG00000272657 C11orf65 LOC196469 SHMT2 ELOVL2 POLM MYADM ZNF681 ZNF382
TSPYL4 ZNF603P RASA2 TRBJ2-3 CDYL-AS1 LRRC4 RIC1 RBM23 TTLL1 CCDC142 UTP11 CTCF ST3GAL6 LOC124904671 TIMM22 ATG4C COPB2 TLCD1 RHBDF1 TMEM160 CLEC9A CCDC40 ZRANB3 C3orf86P NFASC
SLC33A1 MIR378D2HG MBIP NDUFA6 BATF3 CSTF1 ZNF687 POLR2I PPP1CB ENSG00000174840 ACOX3 ZSWIM4 RPL11 C10orf143 STKLD1 RAPGEF6 ACTR3B PMF1 FBXO16 TMEM167B IGFBP6 ENSG00000270708 BFSP2 DHRS3 SPAG7
NEK6 HLA-B CHSY1 PYROXD2 UCP2 STRN3 SYBU FBLN7 MAP2K5 ENSG00000227160 SMARCD3 ICE2 GMEB2 BRI3BP ENSG00000234789 PTS ENSG00000228322 PPIH ENSG00000253217 AVPI1 ALG14 RANBP3-DT DGKQ AGAP3 BARX2
KIF13B ENSG00000237436 EPDR1 CYREN PPP1R37 ANKRD17 ENSG00000213999 SIL1 COX5A SP1 TDRKH-AS1 ICAM2 AC016831.1 RC3H2 POLR1G TBCCD1 MIR548AU AL355095.1 DGUOK-AS1 PLEKHG4 IRF1 SMAP1 IGF2BP3 GRAMD4 CHFR
CTPS1 PIGL ETS1 MBD6 TSKU-AS1 DTNB TRDD3 HOXD9 ANKRD36BP1 CIDEB USP32 WTAP CRADD CDHR3 ENSG00000229947 TACC1 RUFY1 PREP LINC02103 AKT1 FASTKD4 ENSG00000182109 ZBTB1 LDLRAD4 HNRNPH3
PRKAG2 SNX32 MIR199A2 RGS10 CPSF3 AP3B2 ARID1A HYLS1 KIAA0586 FABP5P3 RMC1 THAP9 NMT2 ALDOA RHOV RASGEF1B AAK1 JCAD LINC02028 ZNF280D IRX3 LMBRD2 FOCAD AC022784.3 AC019254.2
ENSG00000279281 ZNF430 CCL25 ZNF786 AL022324.3 FBXO17 RPS6KA2 NFATC1 ZFP3 RUSC1-AS1 DNAAF5 NRG4 STARD13 RBBP4 CLK2 INO80B MYOF SCARNA2 ZNF140 ACSF2 RGS8 QSOX2 ENSG00000272192 FAM117A NDE1P2
AC091814.1 AMOTL1 ENSG00000199480 LIAS EIPR1 LOC101929104 SORBS1 RAB5B SCAMP1 INKA1 ST20 CFAP251 ENSG00000235816 URM1 NUTF2P5 ENSG00000259088 IGLV3-6 PDIA2 PDXK SLCO5A1 ENSG00000224614 SMIM7 IGHM TRBV6-1 NT5C3A
AC005523.1 SLC26A11 SMYD3-AS1 FKBP10 YES1 TTYH3 TGS1 PDCD7 ENSG00000171570 NDRG4 RPL8P5 PPDPFL LINC02226 AMBN ARMH1 GPI RERE NCOR2 CDC6 PNPLA6 TRAC FHAD1 COL7A1 DARS1-AS1 EGLN3
RNA5SP488 LINC01089 EFNA5 RPS12P7 AC010974.1 ZNF391 CD163L1 ANAPC5 ENSG00000268744 ENSG00000233806 AC069503.1 SUPT5H POLG2 ATN1 MIGA2 MNMIP1 VPREB3 COMMD7 ACTN1 SRGAP3 DOCK7-DT PPP1R8 OR2AQ1P PPIG P3H2-AS1
SPATA17 DYRK1B SART3 ARL6IP5 SNORA17B FLII ZNF485 SLC25A19 CDC42BPA SH3RF2 NDST3 RNF40 ENSG00000256637 KMT5AP3 LINC00659 CGN AC008443.4 ENSG00000224565 ENSG00000238287 CLEC4C WDR41 RRAS2 CENATAC C12orf57 PPEF1
LTBP2 PER2 ENSG00000254979 EDDM13 PIK3CB LILRB4 LOC107985532 MZF1 ENKD1 TGFA-IT1 CEP44 TRMT13 DDHD2 ENSG00000273796 ELOVL3 ALG5 STT3A LSM2 NDUFA6-DT ARHGAP32 PHTF2 ZSWIM8 CELSR1 CEP112 CLPTM1
NEO1 GBP2 ZSWIM1 DLL3 NPIPB2 CUX1 TSPAN4 C2CD2L ENSG00000261778 LOC105377043 ENSG00000244573 AF001548.1 CHL1-AS1 GALNT7-DT KBTBD2 DHX36 AC087439.1 CAPN10 PAPOLG ENSG00000231304 NDUFS8 EIF3H ABHD17C AC022613.2 RNF19A
COQ5 ENSG00000253125 MCCC1 PLIN2 H2BC5 CAVIN2 SARS2 CCNK POLR2B HSPA6 NCSTN RPA2 TBL1X ENSG00000229858 PLXNB1 EIF2AK4 AC011498.3 DNM3 TTC9C SNX8 RARS1 CHRAC1 RIGI ENSG00000268364 AVEN
JOSD1 YIF1A RIMOC1 RNU6-85P RAB3IP-DT WWC3 DLEU2 AL391704.2 TRIP13 LRMDA ENSG00000223488 MICAL3 MGC16275 DMGDH AC026316.3 ENSG00000269533 RASAL3 IVD AL138995.1 ENSG00000249881 LOC124900305 KLRG1 FBN1 ENSG00000269546 ENSG00000251445
MEI1 SYF2 LIPA CYTIP USE1 BAZ2B LINC02744 ZNF503-AS1 AC007881.2 IGLV2-8 DSE SOWAHC LINC02377 MON1B ENSG00000232912 NRXN2 IMPA2 LRCH1 ENSG00000225850 ELOVL2-AS1 EIF2S3 ESPL1 HOXA9 MAP1S ANKMY1
R3HDM1 FIRRM SRMS ENSG00000237525 ECT2 AC009630.2 SIPA1L1 AC073657.1 MAST2 AMN NAA40 NDUFS1 CHD1 ITGB1-DT AC012668.1 ARRDC4 RORA-AS1 AP003476.1 INSYN2A YME1L1 PBX1 CCT6B CALM1 C14orf93 USP3-AS1
ISY1 UBE4A EXOC5 LGR6 CCDC51 TMA7 TMEM97 MAST4 KIF18B AL451047.1 AL645941.1 PPIA LRRC8B SWAP70 FAM120B TMEM225B RPS13 EIF2S1 LIPE PLEKHA2 GTF3C4 STUB1 APBA2 F3 C1orf198
AZIN1 CCDC32 TMEM39A INTS5 RPS2 NIN PLEKHJ1 ENSG00000280332 DYNC2LI1 U2SURP-AS1 HPF1 ZNF230 AL157762.1 ENSG00000259079 MED17 SPOCD1 ATP9B ENSG00000216624 ZNF669 VIM OSBPL5 ZFX IFT122 RUBCNL ENSG00000225138
BIRC3 RPS6P17 FLI1 EPO LINC01812 PIPOX ENSG00000253181 CSDE1 NCAPG2 SPNS1 ENSG00000249740 AL139099.4 TRAJ60 LANCL3 KIF1A MIR3667HG ULK3 ENSG00000231795 ANKZF1 TRAP1 MCTS1 TRBV6-7 AL513314.1 PPIB AC135371.1
WWTR1 NUBP2 FAM111A-DT SLC33A2 BMP6 LINC01115 HSCB AC026691.1 PTK2 ZNF429 SCRIB ZNF878 SLC7A6 AC005332.1 TAFA2 CBX3P2 ENSG00000228236 ENSG00000226987 ADGRG1 TSKU LRP5L EVI5L HIKESHI PHF13 RAP2B
GSK3A LRRC9 FSTL5 PMFBP1 APBB3 EXOSC3 ZNF785 DZIP3 SANBR DNAJB1 SHISA6 STK3 AC245014.3 SIRPB1 GREM2 CLEC4G AC025287.2 EML2 ARHGAP11B-DT ADRA1D ENSG00000231856 RNU6-1276P ZSWIM3 MIR4466 GSE1
TMEM175 MAZ FLOT1 WDFY4 LGR4 WNK1 NR3C1 ZCCHC8 EGLN2 AC010632.1 USP12 TMX4 NEMP2 TBX6 ENSG00000255508 SMC6 ABT1 LINC02724 DNAJB6 RHBDD3 ZNF875 CCDC106 SAMD14 ADCY8 ZNF77
AMIGO2 PRKACB NOS3 UBQLN1-AS1 NIFK-AS1 AC004870.4 AC036214.2 COG4 ADCY4 KDM2B AC005786.2 ENSG00000271888 ENSG00000064489 PRADX ENSG00000261242 RANBP3 STK25 RNU6-905P PSMB4 AC009542.1 CXCL10 RPL21 SPAG5 LYPLAL1 OSBP
ARHGAP20 GGA3 HIVEP3 EMG1 NR1I2 GTF3C2-AS2 EXO5 ENSG00000268870 ENSG00000225975 RBFOX2 PODXL2 TFPT LINC01623 WDR46 STT3A-AS1 SFTA2 ENSG00000230155 AC016994.1 PTPRG AL049780.2 MIR3188 ENSG00000283352 SNHG7 ENSG00000255807 VPS53
KLHL35 MTRFR AC090948.2 COPS5 CACNA1A GATB SNAP25-AS1 RPL30P12 LETM2 MIR223HG COQ8A WRAP53 STAP1 SESN2 POLR2L EPM2A ENSG00000267422 ABCB10 GCFC2 CKAP2 NRSN2-AS1 AP5Z1 DIS3L2 SH2D2A GAS7
ATP5F1B MORN1 ENSG00000224187 ENSG00000260726 ENSG00000278400 AC008760.2 ENSG00000239911 XPC AARS1 LOC124909446 ZDHHC20P1 Metazoa_SRP DHPS PPCS LOC105377438 TMEM179B PCBP1-AS1 RNF207 SLC35H1 DCTN3 PSMB3 PUM1 ENSG00000231547 ZNF3 NACA
MASTL COL25A1 PPP1R18 AC109492.1 KHDC4 CPSF4 SCRN3 SKAP1 ENSG00000261067 TMEM9 UBA5 TMTC3 ENSG00000232983 GNE ARHGAP9 BCAS3 GALNT6 ZNF566-AS1 UHRF2 EPB41 RASL10A MROH1 E2F3 UBE3B AIM2
RPL9 SLC5A3 MTF1 OPTN ASB6 NUP153 CD22 LOC100505942 RASGRP2 SF3B5 EFHD1 OGFR HBEGF ECI2 TSSK3 PTPN5 SOCS6 MIR1911 GOT1-DT VPS52 SLC25A25 CHAF1A ENSG00000283440 MEF2A TRERF1
ARHGAP31 HPSE THBS4-AS1 ELF2 RRS1-DT NME8 CLCN7 ENSG00000269755 CTDSP1 ZNF793 GRK5 ZNF493 FADS2 ARPC4-TTLL3 BAHCC1 TMEM80 IER3 DAP-DT LTB4R TTC16 VIL1 CCT8 RPS10 SAR1A SPG11
HECTD1 MLH1 ZNF174 CFAP410 WDR91 CERS4 OLFML3 CBLL1-AS1 GALM MGA WEE2-AS1 ZNF649-AS1 MAP3K13 AC110597.1 ANXA11 EVI5 CLCN3 U2SURP KCNH2 EWSR1 COPE AL135746.1 CCNT1 SEMA4B ZSWIM6
CKLF-CMTM1 AC017053.1 CYTH2 MIR548F3 ARAP1 MARCHF1 CXCR3 DESI2 OXR1 ARMH4 BCL2A1 KCND2 ARHGEF3 NOA1 Z95114.4 AL121761.1 CDYL TAF1D ENSG00000236307 GDAP1 ITSN1 ENSG00000176124 PRDX5 MYO10 RNF38
ENSG00000255121 HDAC2 BRF2 CNOT8 CCR1 FNIP2 PLEK2 PREPL PASK PAAF1 NOC4L AC139887.3 PTER LRRC27 SLC60A2 TRIM38 FKBP3 MFSD8 TENT4A SKIDA1 VPS45 ENSG00000279259 NADK HMGN5 CENPT
RPS5P4 ENSG00000258754 FAM168A DHX40 MT-TT ACOT8 RNF227 OAF FBXO24 E2F6 LRRC17 ENSG00000257379 GNL2 ATXN7L3B ENSG00000280231 ENSG00000273025 LINC02751 ENSG00000230161 EVI2B ALKBH5 DDX19B H3-3A TSR2 ARHGEF17 LOC388282
ING5 BSDC1 MRPL30 RNU6-1105P SLC2A1-DT MIR4999 NPAS3 DBNDD1 RNF5 VMP1 MIR548AJ1 ZNF10 XPNPEP3 MRPL41 REEP3 SLC25A24 SCNN1A TRMT112 HIBCH SH3BGRL TMEM200B POFUT4 NAA16 AL121890.3 ENSG00000271048
LINC02356 ENSG00000225496 LINC00972 FAM221A ZNF428 AC091544.2 HSPA12A PRR13 UQCRQ CCND2 SNRPD1 ENSG00000228323 SACK1D SLC9A1 GAK NDUFV2-AS1 ALG1L2 ZSCAN23 ENSG00000277119 HENMT1 ENSG00000249650 ADAM12 ENSG00000249189 ZNF561 PSMB1
TM9SF1 ZBTB3 TUT7 ENSG00000233396 PKDCC ENSG00000242244 JMY SEMA6C TMEM186 ATG12 CDT1 MT1X ADD3-AS1 SLCO5A1-AS1 CLCN2 YPEL1 CDK6 RABEP2 G3BP1 IRAG2 PAOX PIK3CA MVP TTYH2 ARHGDIA
ZFTA ENTPD5 C12orf60 ENSG00000259171 DMAC2L Y_RNA ENSG00000231207 IFT46 ZNF189 STAM2 CNTN5 ENSG00000214853 KDM4B ENSG00000259003 AP001046.1 ENTR1 MAP2K4P1 SPTBN1 MYBPC1 DSN1 JMJD1C-AS1 LGALS8 PARP6 ENSG00000237021 PPP1R13L
ANKRD44 NUP58 MIR153-2 ACBD4 OSBPL1A SNCB NFIA SGO2 ZNF425 NUP98 EPB41L4A GCHFR HGS TSLIG3B AC010201.1 TRAK1 FRYL ZNF544 BORCS8 GZMA RPS6KB2 SCD TFAP2E-AS1 PLAA MTG2
AP001189.4 FAM219B GLYR1 CPEB2 KCNIP2 ASIC2 NFKBIL1 MRPL50 ZBTB25 CES4A ENSG00000256594 CENPU ENSG00000224647 H2BC9 EIF1AD ENSG00000251078 TREM1 MAP4 ZC3HAV1L TACC2 RPL23AP79 YLPM1 CTNNAL1 COMTD1 ZNF232-AS1
PSME4 GORASP1 GAB2 ENSG00000238108 RBM5-AS1 PDCD2 ENSG00000151067 DPM1 MDFI BCL2L1 CLHC1 NRARP ACTL8 ASPSCR1 DLX1 SGSH ENSG00000283619 DRC12 TRAJ3 UBC KCNAB3 MT-TI ATP5MF LRIG3 SAAL1
TEN1-CDK3 RNU6-826P YJU2B MINK1 RNU2-25P TMX3 KCNQ1OT1 ENSG00000256083 TMCC1 AC004803.1 TCN1 STAG3 AC138466.1 RALGAPB DGKE ANK2 UBASH3B AL353622.2 ELOA-AS1 PIGP AC023051.1 LEMD3 OXLD1 ACAN KIDINS220
BRD2 ZNF385D-AS2 LIN28B-AS1 AL136301.1 ZZEF1 PREX1 ENSG00000177822 POGLUT1 DUSP22 ULK4 GAS6 ENSG00000223669 ENSG00000248861 RNF208 NUTF2 SAMD10 AC114956.3 ENPP2 PDCD5 PEAK1 TLE1 FHIT AC007100.1 PAXBP1 Z94721.1
GPR176 FRMD6-AS1 ATG2A ENSG00000235501 ENSG00000248993 ENSG00000196826 BOD1L1 IL10RB LINC02172 ZNF84 ZNF676 CHST2 AL139350.1 ARL6IP4 TTC7B EIF4G3 SNX25 PC LNCOC1 L3MBTL3 ABLIM1 AP001432.1 NUDT6 TMEM144 ENSG00000261431
RIOX2 TEAD1 AC087239.1 SALL4 DEPDC1 ABCB9 MARCKS MAP2K2 BAIAP2 SETD9 ENSG00000214210 ENSG00000245330 TLR3 NOD1 RNU4-41P AC017083.1 NLRP2 TOP2A NR4A2 RGS12 LINC00910 COL6A4P1 PPA2 ENSG00000229097 ENSG00000272692
NDUFAF7 GRAMD1A ENSG00000280212 RN7SKP29 AL353803.4 ZNF510 DYNC1I2 MTMR7 ENSG00000124224 TGIF1 NUP35 ENSG00000213539 AC125603.1 ENSG00000232963 CDC23 KIF23-AS1 NDUFAF5 BBS2 RND2 IGFBP7 TMEM237 ENSG00000251549 ANKHD1-DT ENSG00000283233 HR
STK17B FBXL5 ENSG00000225779 RCOR1 SCGB2B2 PLIN5 ZDHHC22 KRT10 PROCA1 TMEM145 MARCHF9 AC119396.1 LINC02026 ENSG00000230438 CASP5 ENSG00000196605 SNTB2 AQP11 CHRNA6 SPIN1 AC011591.1 AL392172.1 IL15RA MLLT1 ADCY3
TBC1D2 AC090587.2 HTT CIP2A KCNIP1 ALDH1A3 AC103724.3 MIR596 KLHL18 CLIP1 BACC1 PIH1D1 MYLK SERP1 SPCS1 OS9 LINC01779 CABLES2 ENSG00000263300 CLEC12A EXOSC5 CYP51A1-AS1 SASH1 LOC100422399 AHCYL2
GUCA2A BCAR1 NUP37 AP001189.3 ZNF407 IFT27 LOC101928446 SPPL3 DECR2 SRSF9 WDR7 ANKRD13D ZBTB40 PARVB ZNF580 SDCBP2-AS1 ENSG00000273908 CHRNA1 GRIN2A ENSG00000235237 KRI1 GET4 PRDM10 KBTBD7 ZNF561-AS1
CD37 LOC100652758 ATP8B4 ADAMTS7P4 PUF60 ACAD11 C19orf48P WNT2B GDF15 RFC1 MIDN USP11 PVALB NCOA1 TEX14 ANKRD65 ZNF763 AC006566.1 MIR1208 LOC124900406 RNY4P37 PGAP4 TOB2 ENSG00000283143 PIKFYVE
MIR6888 ING2-DT GOLM2 NTNG2 TJP3 TMCO1 SPRED1 AAMDC CHMP2A ZNF331 NSMF IDH1 EPCIP-AS1 MIR649 FRMD6 ATIC DERL2 AC013546.1 STAMBPL1 MTA2 ENSG00000258711 HBD PPP2R1A LNC-LBCS VPS36
IGDCC4 ZNF416 NAGK VCP LNPEP AL355870.1 ENSG00000229766 ZNF581 VKORC1 AC022509.4 PET117 FASTKD2 TEX13B LINC02734 ANG OR5G5P ATR PTRH1 MACROD1 AL358781.1 MIR181A2HG MAP3K9-DT TSR1 TK2 ENSG00000276089
NPM1 ACY1 DLL1 SELENOH PKP1 YPEL3 OTUD4 ZMIZ1 HSF1 HOOK1 ZNF771 CTB-30L5.1 MEF2D MIR4706 SCIRT VPS35L HEBP2 RGS20 PABPN1 DEPP1 MIR3925 NAA38 AXL MT3 AC072062.1
ENSG00000274154 PNRC1 PCED1A TRBJ2-4 ZFP30 AC027243.1 ENSG00000231392 ESCO2 PEG10 TRBJ2-2 CD99P1 TRBJ2-7 LINC02906 NUDC FANCM RND3 LDC1P RPS6KA1 AC139149.1 IREB2 ATP13A4 BMPR1B ENSG00000279601 ZNF440 EPS15-AS1
PMVK PRMT1 ENSG00000228624 NALT1 ZNF441 PIK3AP1 TXNRD3 CD59 MAP4K1 AC007384.1 CDIP1 GOLGB1 DRAXIN NEK8 SLC27A2 ZDHHC2 CYB5D2 TRPM2 HSPG2 ENSG00000268266 LPIN1 AC068888.2 LINC02848 ENSG00000140650 GSTZ1
MLYCD KIFBP PLCD3 AC004771.4 SFI1 NOP58 GHR ENSG00000272562 FOXL1 SDF4 MED30 TBC1D23 SNORD116-22 NFKBIA LCMT1 MAP3K7 CHEK2 OLR1 PPRC1 DPP7 PNMA8B ZNF774 PRRX2 CFDP1 LMO4
DBP DXO HDGF GCLM PTBP1 SLX4IP ARPC4 AC008662.1 LOC124901582 SVOPL AL358115.1 AC008627.1 HABP2 MFSD2A PROX1-AS1 RNF170 EIF3K LNC-RHL1 CDK6-AS1 ENSG00000279021 ENSG00000214145 MPP7 PARPBP TBCA ENSG00000232909
RPL10 ITGB1BP1 SLC24A3 MSANTD1 KCNIP2-AS1 RNF217 AC011731.1 AC084871.1 CD1E

Factor: MEIS1 (Meis homeobox 1)
